# promoter-specific chromatin binding

Organism: Mus musculus
Source: miEAA, miRPathDB GO Molecular function mature

microRNAs (1):
mmu-miR-2861
